# poly(C) RNA binding

Organism: Macaca mulatta
Source: Gene Ontology annotations
Aspect: molecular function
Evidence codes: IEA electronic annotation

Binding to a sequence of cytosine residues in an RNA molecule.

Genes annotated directly (1):
- HNRNPU (heterogeneous nuclear ribonucleoprotein U): enables, IEA

Identifier: GO:0017130
Synonyms: poly(rC) binding
Parent terms: is a poly-pyrimidine tract binding
